Organism: Homo sapiens
Source: Harmonizome dataset Reactome Pathways 2024
Set type: pathway
Association: protein-pathway associations from curated pathways
Measurement: association by literature curation

Genes (48):
ACADVL ADD1 ARFGAP1 CTDSP2 CUL7 CXXC1 DCTN1 DDX11 DNAJB11 DNAJB9 DNAJC3 EDEM1 ERN1 EXTL1 EXTL2 EXTL3 GFPT1 GOSR2 GSK3A HDGF HSPA5 HYOU1 KDELR3 KLHDC3 LMNA
MYDGF PDIA5 PDIA6 PLA2G4B PPP2R5B PREB SEC31A SERP1 SHC1 SRPRA SRPRB SSR1 SULT1A3 SYVN1 TATDN2 TLN1 TPP1 TSPYL2 WFS1 WIPI1 XBP1 YIF1A ZBTB17

Gene set: IRE1alpha activates chaperones
Link: https://reactome.org/PathwayBrowser/#/R-HSA-381070
